Organism: Mus musculus
Source: Gene Ontology annotations
Aspect: molecular function
Evidence codes: IBA biological aspect of ancestor; IEA electronic annotation; IMP mutant phenotype; ISO sequence orthology

Genes annotated directly (1):
- Cdk5rap1 (CDK5 regulatory subunit associated protein 1): enables, IMP PMID:25738458; IEA; IBA; ISO

GO term: tRNA-2-methylthio-N(6)-dimethylallyladenosine(37) synthase activity
Catalysis of the reaction: N(6)-dimethylallyladenosine(37) in tRNA + [sulfur carrier]-SH + AH2 + 2 S-adenosyl-L-methionine = 2-methylsulfanyl-N(6)-dimethylallyladenosine(37) in tRNA + [sulfur carrier]-H + 5'-deoxyadenosine + L-methionine + A + S-adenosyl-L-homocysteine + 2 H+.
Identifier: GO:0035597
Synonyms: i6A methylthiotransferase activity; N6-isopentenyladenosine methylthiotransferase activity; tRNA-2-methylthio-N(6)-dimethylallyladenosine synthase activity
Parent terms: is a methylthiotransferase activity; is a catalytic activity, acting on a tRNA
